# SPPL3

Organism: Homo sapiens
Source: miEAA, miRTarBase mature

microRNAs (75):
hsa-miR-4716-5p, hsa-miR-4755-3p, hsa-miR-548ay-3p, hsa-miR-6848-3p, hsa-miR-6083, hsa-miR-4775, hsa-miR-21-5p, hsa-miR-483-5p, hsa-miR-548am-3p, hsa-miR-938, hsa-miR-501-5p, hsa-miR-1537-3p, hsa-miR-4420, hsa-miR-653-3p, hsa-miR-190a-3p, hsa-miR-6780b-3p, hsa-miR-3613-3p, hsa-miR-548aj-3p, hsa-miR-4781-3p, hsa-miR-4639-5p, hsa-miR-5011-5p, hsa-miR-548bb-3p, hsa-miR-150-5p, hsa-miR-6886-3p, hsa-miR-3663-5p,
hsa-miR-1303, hsa-miR-5189-3p, hsa-miR-4303, hsa-miR-548s, hsa-miR-548j-3p, hsa-miR-1911-5p, hsa-miR-3924, hsa-miR-6809-5p, hsa-miR-6890-3p, hsa-miR-548d-3p, hsa-miR-4435, hsa-miR-193b-5p, hsa-miR-590-3p, hsa-miR-4735-5p, hsa-miR-548aq-3p, hsa-miR-624-5p, hsa-miR-548ae-3p, hsa-miR-588, hsa-miR-4793-5p, hsa-miR-664a-3p, hsa-miR-4455, hsa-miR-605-5p, hsa-miR-6768-5p, hsa-miR-548ac, hsa-miR-122b-5p,
hsa-miR-181b-3p, hsa-miR-5007-3p, hsa-miR-142-3p, hsa-miR-5196-3p, hsa-miR-4255, hsa-miR-548x-3p, hsa-miR-4682, hsa-miR-568, hsa-miR-3187-3p, hsa-miR-548z, hsa-miR-1277-5p, hsa-miR-335-3p, hsa-miR-4762-3p, hsa-miR-548ah-3p, hsa-miR-6131, hsa-miR-516a-5p, hsa-miR-548at-3p, hsa-miR-6843-3p, hsa-miR-6867-5p, hsa-miR-181b-2-3p, hsa-miR-548h-3p, hsa-miR-197-3p, hsa-miR-511-3p, hsa-miR-3163, hsa-miR-4701-5p
